# regulation of ribosomal protein gene transcription by RNA polymerase II

Organism: Candida albicans SC5314
Source: Gene Ontology annotations
Aspect: biological process
Evidence codes: IEA electronic annotation

Any process that modulates the frequency, rate or extent of the synthesis of RNA from ribosomal protein genes mediated by RNA polymerase II.

Genes annotated directly (1):
- IFH1 (Ifh1p): acts upstream of or within, IEA

Further genes annotated to more specific terms (3):
CAALFM_C207370WA, HOT1, SFP1

Identifier: GO:0060962
Synonyms: regulation of ribosomal protein gene transcription from RNA polymerase II promoter
Parent terms: is a regulation of transcription by RNA polymerase II
Child terms with annotated genes: positive regulation of ribosomal protein gene transcription by RNA polymerase II (3)
